positive regulation of T cell differentiation
Rattus norvegicus, Gene Ontology annotations

Any process that activates or increases the frequency, rate or extent of T cell differentiation.

Identifier: GO:0045582
Synonyms: positive regulation of T lymphocyte differentiation; positive regulation of T-cell differentiation; positive regulation of T-lymphocyte differentiation; up regulation of T cell differentiation; up-regulation of T cell differentiation; upregulation of T cell differentiation
Parent terms: is a regulation of T cell differentiation; is a positive regulation of lymphocyte differentiation; is a positive regulation of T cell activation
Regulates: positively regulates T cell differentiation
Child terms with annotated genes: positive regulation of T cell differentiation in thymus (9); positive regulation of memory T cell differentiation (6); positive regulation of cytotoxic T cell differentiation (2); positive regulation of gamma-delta T cell differentiation (10); positive regulation of regulatory T cell differentiation (26); positive regulation of alpha-beta T cell differentiation (53); positive regulation of pro-T cell differentiation (1)
Aspect: biological process
Evidence codes: IDA direct assay; IEA electronic annotation; IMP mutant phenotype; ISO sequence orthology; ISS sequence or structural similarity

Genes annotated directly (9):
- Il4 (interleukin 4): involved in, ISO
- Il2ra (interleukin 2 receptor subunit alpha): involved in, IMP PMID:9352365
- Zap70 (zeta chain of T cell receptor associated protein kinase 70): acts upstream of or within, ISO | involved in, IEA
- Gata3 (GATA binding protein 3): involved in, ISO
- Mdk (midkine): involved in, ISS; IEA; ISO
- Cd27 (CD27 molecule): involved in, IEA
- Il2 (interleukin 2): involved in, IDA PMID:9352365
- Xbp1 (X-box binding protein 1): involved in, ISS; ISO
- Il7 (interleukin 7): acts upstream of or within, ISO | involved in, ISS

Genes annotated directly: involved in, IEA; ISO (5):
- Pik3r6 (phosphoinositide-3-kinase, regulatory subunit 6)
- Rag1 (recombination activating 1)
- Rhoh (ras homolog family member H)
- Zbtb1 (zinc finger and BTB domain containing 1)
- Zmiz1 (zinc finger, MIZ-type containing 1)

Genes annotated directly: acts upstream of or within, ISO (10):
Ada Bad Cd74 Cyld Il12a Il1rl2 Il36b Ptprc RT1-Ba RT1-DMa

Further genes annotated to more specific terms (82):
- 4930438A08Rikl (RIKEN cDNA 4930438A08 gene like)
- Adam8 (ADAM metallopeptidase domain 8)
- Ambra1 (autophagy and beclin 1 regulator 1)
- Anxa1 (annexin A1)
- Ap3b1 (adaptor related protein complex 3 subunit beta 1)
- Ap3d1 (adaptor related protein complex 3 subunit delta 1)
- Bcl6 (BCL6, transcription repressor)
- Brd2 (bromodomain containing 2)
- Brd4 (bromodomain containing 4)
- Btn2a2 (butyrophilin, subfamily 2, member A2)
- Carmil2 (capping protein regulator and myosin 1 linker 2)
- Cbfb (core-binding factor subunit beta)
- Ccl19 (C-C motif chemokine ligand 19)
- Cd1d1 (CD1d1 molecule)
- Cd46 (CD46 molecule)
- Cd83 (CD83 molecule)
- Dusp10 (dual specificity phosphatase 10)
- Egr3 (early growth response 3)
- Ep300 (EP300 lysine acetyltransferase)
- Foxo3 (forkhead box O3)
- Foxp3 (forkhead box P3)
- Gimap5 (GTPase, IMAP family member 5)
- Gli3 (GLI family zinc finger 3)
- Gpr65 (G-protein coupled receptor 65)
- Hlx (H2.0-like homeobox)
- Ihh (Indian hedgehog signaling molecule)
- Ikzf1 (IKAROS family zinc finger 1)
- Il18 (interleukin 18)
- Il23a (interleukin 23 subunit alpha)
- Il2rg (interleukin 2 receptor subunit gamma)
- Il4i1 (interleukin 4 induced 1)
- Il4r (interleukin 4 receptor)
- Il6 (interleukin 6)
- Il7r (interleukin 7 receptor)
- Kat5 (lysine acetyltransferase 5)
- Klhl25 (kelch-like family member 25)
- Lao1 (L-amino acid oxidase 1)
- Lck (LCK proto-oncogene, Src family tyrosine kinase)
- Lef1 (lymphoid enhancer binding factor 1)
- Lgals5 (galectin 5)
- Lilrb4 (leukocyte immunoglobulin like receptor B4)
- Malt1 (MALT1 paracaspase)
- Mir214 (microRNA 214)
- Mir326 (microRNA 326)
- Nckap1l (NCK associated protein 1 like)
- Nfkbid (NFKB inhibitor delta)
- Nfkbiz (NFKB inhibitor zeta)
- Nkap (NFKB activating protein)
- Nlrp3 (NLR family, pyrin domain containing 3)
- Opa1 (OPA1, mitochondrial dynamin like GTPase)
- Pck1 (phosphoenolpyruvate carboxykinase 1)
- Pnp (purine nucleoside phosphorylase)
- Prkcz (protein kinase C, zeta)
- Rara (retinoic acid receptor, alpha)
- Rasgrp1 (RAS guanyl releasing protein 1)
- Rhoa (ras homolog family member A)
- Ripk2 (receptor-interacting serine-threonine kinase 2)
- RT1-Da (RT1 class II, locus Da)
- RT1-Db1 (RT1 class II, locus Db1)
- RT1-M3-1 (RT1 class Ib, locus M3, gene 1)
- Runx1 (RUNX family transcription factor 1)
- Runx3 (RUNX family transcription factor 3)
- Sart1 (spliceosome associated factor 1, recruiter of U4/U6.U5 tri-snRNP)
- Sash3 (SAM and SH3 domain containing 3)
- Shb (SH2 domain containing adaptor protein B)
- Shh (sonic hedgehog signaling molecule)
- Socs1 (suppressor of cytokine signaling 1)
- Socs5 (suppressor of cytokine signaling 5)
- Sox12 (SRY-box transcription factor 12)
- Sox13 (SRY-box transcription factor 13)
- Sox4 (SRY-box transcription factor 4)
- Stat5a (signal transducer and activator of transcription 5A)
- Stat5b (signal transducer and activator of transcription 5B)
- Syk (spleen associated tyrosine kinase)
- Tgfb1 (transforming growth factor, beta 1)
- Tgfbr2 (transforming growth factor, beta receptor 2)
- Tnfsf4 (TNF superfamily member 4)
- Tnfsf9 (TNF superfamily member 9)
- Vnn1 (vanin 1)
- Vsir (V-set immunoregulatory receptor)
- Zbtb16 (zinc finger and BTB domain containing 16)
- Zbtb7b (zinc finger and BTB domain containing 7B)
